Organism: Homo sapiens
Source: Harmonizome dataset COMPARTMENTS Text-mining Protein Localization Evidence Scores
Set type: cellular component
Association: protein-cellular component associations from automated text-mining of biomedical literature
Measurement: association by text-mining

Genes (335):
PLK4, CNTLN, PCNT, CEP152, CPAP, CEP135, CEP164, NEDD1, ODF2, NIN, CEP192, STIL, CNTROB, PLK1, TUBGCP2, CEP290, OFD1, CEP97, NEK2, CETN2, TUBE1, CEP250, CDK5RAP2, CEP120, TUBGCP4,
BBS4, CEP63, CEP170, POC1B, TTBK2, TUBA1A, SASS6, C2CD3, CEP89, CEP57, TUBD1, HAUS6, CEP131, IFT88, CETN3, CETN1, SCLT1, PCM1, POC1A, FOXJ1, PLK2, CEP295, CEP83, ESPL1, KIF24,
CDK2, FAM161A, CCDC78, CEP72, CEP70, POC5, NEK1, KIZ, SDCCAG8, RTTN, NEURL4, RAB8A, TSSK2, NUMA1, NEK8, CCNF, TSKS, FBXW5, CCP110, LRRC45, TBCCD1, CEP350, HAUS2, CDK1, NPHP4,
NUBP1, SSX2IP, DCTN1, BNIP2, C10orf90, NUBP2, SPICE1, DYNC2I2, KIAA0586, KIAA0753, CCDC14, CCDC13, SGO1, DEUP1, INVS, USP33, MKS1, KCTD17, BBS2, AHI1, NEK9, FBF1, CEP76, SPEF1, SHH,
PARD6G, MPEG1, BBS5, IFT20, ARL13B, BLOC1S2, GLOD4, KIF11, BRCA1, ELAC1, ZMYND10, SPATC1, TBCD, EVI5, ELAC2, TPGS1, CC2D2A, TCP10L2, TCP10L3, NEK7, NPHP3, KCNA10, NPHP1, RILPL1, STARD9,
CALM3, CALM2, CALM1, ARL2BP, TCFL5, TMEM67, PTTG1, CEP43, PTPA, RPGRIP1, TPX2, SPATA4, IFT52, STOML3, MOB1B, ABLIM3, MEIG1, CBY1, KIF3A, TEKT3, RPGR, ARHGEF10, SAXO6, CEP55, TSSK6,
USP9X, NEK6, ARL3, E2F5, FAM161B, SPAG5, CEP162, HSPA6, NPM1, CCNY, TUBGCP3, HOOK2, DNAJB6, GLI3, MAP4, CUL1, PPP3R1, TEKT4, RILPL2, MOB1A, AGTPBP1, AGBL4, KATNB1, PKD1L1, CCNO,
TP53, ABLIM1, HTR6, SPAST, AURKC, TBCC, GLI2, DNALI1, DNAAF11, GOLGB1, USP44, TROAP, PKHD1, TEKT1, RANBP10, LZTS2, MAPT, LCA5, VDAC3, SPAG16, IFT74, MAP2, CNN2, IFT25, DYNC2H1,
FIGN, HOOK3, MAP3K4, SSTR3, SFI1, AURKA, SKP1, MAEL, PRKN, MAPRE1, ACP3, TEKT2, FBXO5, PGK2, AGAP2, PARP3, SSNA1, PKD2, NINL, CDC25B, BNC1, SPAG4, ARL6, STK38, BBS7,
ZBTB20, PACRG, SUN1, CCT3, NUP62, IFT46, AKAP4, ALMS1, UNC119, CENPW, CLIP1, HERC2, CENPE, TUBB, RAB11FIP1, NOTCH1, MLF1, SERPINE2, CDC20, CC2D1A, AKAP3, NDC80, WDR19, SCYL1, SIK2,
E2F4, MRPL49, TTC8, TUBG1, MZT2B, MZT2A, SGO2, CHEK1, MKKS, SAV1, SKA1, CHEK2, FRMD6, CSNK1D, CRYGD, AXIN2, ERAS, FAH, GZMH, FTCD, AKAP9, MARK4, CCNG2, NXN, CIB1,
PIP5K1C, ARR3, MINK1, RNASE1, MAD2L2, GORASP2, XPO1, POLB, PKD2L1, FBXW7, CDK19, RGS14, ANAPC5, HYLS1, FGFR1, EPB41, WNT2B, DVL3, BRCA2, NDE1, STK3, TTK, TSPO, CLASP2, NUP107,
NME7, AXIN1, REXO2, TUBB2A, ATG3, CCNB2, FERMT1, CBARP, RACGAP1, CAMKK2, GAK, HMMR, KIF3B, DISC1, PRKAR2B, HTRA1, SRRM2, KIF2C, FLOT1, DCTN2, MYO5B, MIB1, PPP2CB, CELSR3, AKAP1,
MYO5A, CKAP5, PPP4C, PKD1, SNED1, CCNB1, PNP, RAB11A, GMNN, STK26

Gene list: microtubule organizing center part
Any constituent part of a microtubule organizing center, a region in a eukaryotic cell, such as a centrosome or basal body, from which microtubules grow. (Gene Ontology, GO_0044450)
